Organism: Rattus norvegicus
Source: Gene Ontology annotations
Aspect: biological process
Further genes annotated only to more specific terms: 932
Evidence codes: IMP mutant phenotype; ISS sequence or structural similarity

Genes annotated directly (3):
- Adprh (ADP-ribosylarginine hydrolase): involved in, IMP PMID:1375222
- Loxl2 (lysyl oxidase-like 2): involved in, ISS
- Ntaq1 (N-terminal glutamine amidase 1): involved in, ISS

GO term: protein modification process
The covalent alteration of one or more amino acids occurring in proteins, peptides and nascent polypeptides (co-translational, post-translational modifications). Includes the modification of charged tRNAs that are destined to occur in a protein (pre-translation modification).
Identifier: GO:0036211
Synonyms: cellular protein modification process; process resulting in protein modification; protein modification
Parent terms: is a protein metabolic process; is a macromolecule modification
Child terms with annotated genes: protein phosphorylation (95); protein dephosphorylation (19); protein sulfation (1); protein lipidation (14); protein deglycosylation (4); protein alkylation (8); protein nitrosylation (2); protein histidyl modification to diphthamide (8); protein hydroxylation (5); peptide cross-linking (2); protein oxidation (2); protein nucleotidylation (1); peptidyl-arginine modification (2); peptidyl-glutamic acid modification (5); peptidyl-glycine modification (2); peptidyl-lysine modification (62); peptidyl-methionine modification (1); peptidyl-proline modification (4); protein carboxylation (2); protein-FAD linkage (1); protein prenylation (7); protein-pyridoxal-5-phosphate linkage (1); actin modification (1); N-terminal protein amino acid modification (6); protein deacylation (7); protein deglycation (2); protein acylation (21); post-translational protein modification (738); protein denucleotidylation (1); protein de-ADP-ribosylation (6)
